EIF2AK4
Homo sapiens, Enrichr library BioPlex 2017

Set type: proteins that physically interact with the named protein or belong to its complex
Resource: http://bioplex.hms.harvard.edu/

Genes (10):
C6orf141, CROT, CRYL1, DEF8, MDM4, PALM2AKAP2, PPP1CA, PPP1CC, PSMC3, TKT
